Structure: ABalapaaa
Species: Caenorhabditis elegans
Database: Alliance of Genome Resources curated wild-type expression
Description: embryonic cell
Identifier: WBbt:0006227
Parent terms: is a embryonic cell

Genes expressed here (3):
- elt-6 (Transcription factor elt-6): (Nematoda Life Stage, in situ reporter) PMID:11532911
- egl-18 (Putative transcription factor egl-18): (Nematoda Life Stage, in situ reporter) PMID:11532911
- hlh-2 (Helix-loop-helix protein hlh-2): (Nematoda Life Stage, immunohistochemistry) PMID:9187144
